Organism: Rattus norvegicus
Source: Alliance of Genome Resources disease annotations
Evidence codes: IEA electronic annotation

Associated genes (3):
- Tgfb1 (transforming growth factor, beta 1): marker via orthology, IEA based on TGFB1 (Hsa)
- Ido1 (indoleamine 2,3-dioxygenase 1): marker via orthology, IEA based on IDO1 (Hsa)
- Foxp3 (forkhead box P3): marker via orthology, IEA based on FOXP3 (Hsa)

Further genes annotated to more specific terms (15):
- Col1a1 (collagen type I alpha 1 chain)
- H2-m10.6l (histocompatibility 2, M region locus 10.6 like)
- Il10 (interleukin 10)
- Il17a (interleukin 17A)
- RT1-A1 (RT1 class Ia, locus A1)
- RT1-A2 (RT1 class Ia, locus A2)
- RT1-CE1 (RT1 class I, locus1)
- RT1-CE11 (RT1 class I, locus CE11)
- RT1-CE14 (RT1 class I, locus CE14)
- RT1-CE16 (RT1 class I, locus CE16)
- RT1-CE2 (RT1 class I, locus CE2)
- RT1-M10-ps4 (RT1 class I, locus M10, pseudogene 4)
- RT1-M2 (RT1 class Ib, locus M2)
- RT1-S3 (RT1 class Ib, locus S3)
- Tnf (tumor necrosis factor)

Disease: chlamydia
A commensal bacterial infectious disease that is caused by Chlamydia trachomatis.
Identifier: DOID:11263
Synonyms: Chlamydia Infection; chlamydia infections; chlamydial disease; chlamydial Infection; chlamydia trachomatis infectious disease
Parent terms: is a commensal bacterial infectious disease; is a Bacterial Sexually Transmitted Diseases; is a Chlamydiaceae Infections
Child terms with annotated genes: trachoma (15)
